Organism: Homo sapiens
Source: miEAA, NPInter mature

microRNAs (76):
- hsa-miR-1197
- hsa-miR-1224-3p
- hsa-miR-126-3p
- hsa-miR-1290
- hsa-miR-1324
- hsa-miR-146a-3p
- hsa-miR-146b-5p
- hsa-miR-149-3p
- hsa-miR-185-3p
- hsa-miR-186-3p
- hsa-miR-190b-5p
- hsa-miR-193b-3p
- hsa-miR-2054
- hsa-miR-2115-3p
- hsa-miR-214-5p
- hsa-miR-2276-3p
- hsa-miR-29a-3p
- hsa-miR-302a-3p
- hsa-miR-302b-3p
- hsa-miR-302c-3p
- hsa-miR-302d-3p
- hsa-miR-302e
- hsa-miR-3064-3p
- hsa-miR-3064-5p
- hsa-miR-3121-3p
- hsa-miR-3143
- hsa-miR-3145-3p
- hsa-miR-3155a
- hsa-miR-3163
- hsa-miR-3184-5p
- hsa-miR-338-3p
- hsa-miR-34a-3p
- hsa-miR-34c-5p
- hsa-miR-361-3p
- hsa-miR-369-3p
- hsa-miR-372-3p
- hsa-miR-373-3p
- hsa-miR-374a-3p
- hsa-miR-374b-3p
- hsa-miR-380-3p
- hsa-miR-410-3p
- hsa-miR-423-3p
- hsa-miR-4256
- hsa-miR-4271
- hsa-miR-4279
- hsa-miR-4287
- hsa-miR-4290
- hsa-miR-4644
- hsa-miR-484
- hsa-miR-485-3p
- hsa-miR-486-3p
- hsa-miR-520a-3p
- hsa-miR-520b-3p
- hsa-miR-520c-3p
- hsa-miR-520d-3p
- hsa-miR-520e-3p
- hsa-miR-520f-3p
- hsa-miR-532-3p
- hsa-miR-542-3p
- hsa-miR-548c-3p
- hsa-miR-548x-3p
- hsa-miR-556-3p
- hsa-miR-584-5p
- hsa-miR-596
- hsa-miR-623
- hsa-miR-633
- hsa-miR-6504-3p
- hsa-miR-6504-5p
- hsa-miR-655-3p
- hsa-miR-6884-5p
- hsa-miR-7-1-3p
- hsa-miR-7153-5p
- hsa-miR-760
- hsa-miR-802
- hsa-miR-889-3p
- hsa-miR-9-5p

microRNA set: CRTC2
